# Radiculomegaly

Organism: Homo sapiens
Source: Human Phenotype Ontology gene annotations

Tooth root length more than 2 SD above mean, or subjectively apparently increased tooth root length.

Genes with this phenotype in their diseases (2):
- BCOR (BCL6 corepressor): microphthalmia, syndromic 2 (OMIM:300166, 8/11)
- KCTD1 (potassium channel tetramerization domain containing 1): dental radicular dysplasia (OMIM:621434, 2/9)

Identifier: HP:0033189
Synonyms: Long dental root; Rhizomegaly; Root gigantism
Parent terms: is a Abnormal size of the dental root
